Organism: Homo sapiens
Source: Harmonizome dataset GO Biological Process Annotations
Set type: biological process
Association: gene-biological process associations from curated gene annotations
Measurement: association by literature curation

Genes (35):
- ALYREF (Aly/REF export factor)
- CAV1 (caveolin 1)
- CAV2 (caveolin 2)
- CD209 (CD209 molecule)
- CLEC4M (C-type lectin domain family 4 member M)
- DDX39B (DExD-box helicase 39B)
- DERL1 (derlin 1)
- DYNLT1 (dynein light chain Tctex-type 1)
- EPS15 (epidermal growth factor receptor pathway substrate 15)
- IFIT1 (interferon induced protein with tetratricopeptide repeats 1)
- KPNA1 (karyopherin subunit alpha 1)
- KPNA3 (karyopherin subunit alpha 3)
- KPNB1 (karyopherin subunit beta 1)
- NMT2 (N-myristoyltransferase 2)
- NUP153 (nucleoporin 153)
- RAN (RAN, member RAS oncogene family)
- RPS27A (ribosomal protein S27a)
- TAP1 (transporter 1, ATP binding cassette subfamily B member)
- TAP2 (transporter 2, ATP binding cassette subfamily B member)
- THOC1 (THO complex subunit 1)
- THOC2 (THO complex subunit 2)
- THOC3 (THO complex subunit 3)
- THOC5 (THO complex subunit 5)
- THOC6 (THO complex subunit 6)
- THOC7 (THO complex subunit 7)
- TSG101 (tumor susceptibility 101)
- UBA52 (ubiquitin A-52 residue ribosomal protein fusion product 1)
- UBB (ubiquitin B)
- UBC (ubiquitin C)
- VPS28 (VPS28 subunit of ESCRT-I)
- VPS37A (VPS37A subunit of ESCRT-I)
- VPS37B (VPS37B subunit of ESCRT-I)
- VPS37C (VPS37C subunit of ESCRT-I)
- VPS37D (VPS37D subunit of ESCRT-I)
- XPO1 (exportin 1)

Gene list: transport of virus
The directed movement of a virus, or part of a virus, into, out of, or within a host cell. (Gene Ontology, GO_0046794)
Link: http://amigo.geneontology.org/amigo/term/GO:0046794
